TG(22:0/22:5(4Z,7Z,10Z,13Z,16Z)/22:5(7Z,10Z,13Z,16Z,19Z))
Homo sapiens, Harmonizome dataset HMDB Metabolites of Enzymes

Link: http://www.hmdb.ca/metabolites/HMDB46828
Set type: metabolite
Association: protein-metabolite associations by manual literature curation
Measurement: association by literature curation

Genes (34):
- APOA1 (apolipoprotein A1)
- APOA4 (apolipoprotein A4)
- APOA5 (apolipoprotein A5)
- APOB (apolipoprotein B)
- APOC3 (apolipoprotein C3)
- APOE (apolipoprotein E)
- CD36 (CD36 molecule (CD36 blood group))
- CEL (carboxyl ester lipase)
- CES1 (carboxylesterase 1)
- CETP (cholesteryl ester transfer protein)
- CPT1A (carnitine palmitoyltransferase 1A)
- CPT1B (carnitine palmitoyltransferase 1B)
- CPT2 (carnitine palmitoyltransferase 2)
- DGAT1 (diacylglycerol O-acyltransferase 1)
- DGAT2 (diacylglycerol O-acyltransferase 2)
- LIPA (lipase A, lysosomal acid type)
- LIPC (lipase C, hepatic type)
- LIPE (lipase E, hormone sensitive type)
- LIPF (lipase F, gastric type)
- LIPG (lipase G, endothelial type)
- LPL (lipoprotein lipase)
- MGLL (monoglyceride lipase)
- MOGAT1 (monoacylglycerol O-acyltransferase 1)
- MOGAT2 (monoacylglycerol O-acyltransferase 2)
- MOGAT3 (monoacylglycerol O-acyltransferase 3)
- MTTP (microsomal triglyceride transfer protein)
- P4HB (prolyl 4-hydroxylase subunit beta)
- PLB1 (phospholipase B1)
- PNLIP (pancreatic lipase)
- PNLIPRP1 (pancreatic lipase related protein 1)
- PNLIPRP2 (pancreatic lipase related protein 2 (gene/pseudogene))
- PNPLA3 (patatin like domain 3, 1-acylglycerol-3-phosphate O-acyltransferase)
- PNPLA4 (patatin like domain 4, phospholipase and triacylglycerol lipase)
- SLC27A1 (solute carrier family 27 member 1)
